Organism: Homo sapiens
Source: Human Phenotype Ontology gene annotations

Genes with this phenotype in their diseases (11):
- SDHD (succinate dehydrogenase complex subunit D): pheochromocytoma/paraganglioma syndrome 1 (OMIM:168000)
- CCND1 (cyclin D1): Von Hippel-Lindau disease (ORPHA:892, occasional)
- MYCN (MYCN proto-oncogene, bHLH transcription factor): Neuroblastoma (ORPHA:635, frequent)
- LMO1 (LIM domain only 1): Neuroblastoma (ORPHA:635, frequent)
- ALK (ALK receptor tyrosine kinase): Neuroblastoma (ORPHA:635, frequent)
- SDHC (succinate dehydrogenase complex subunit C): pheochromocytoma/paraganglioma syndrome 3 (OMIM:605373)
- VHL (von Hippel-Lindau tumor suppressor): Von Hippel-Lindau disease (ORPHA:892, occasional)
- PHOX2B (paired like homeobox 2B): Neuroblastoma (ORPHA:635, frequent)
- LIN28B (lin-28 RNA binding posttranscriptional regulator B): Neuroblastoma (ORPHA:635, frequent)
- SLC25A11 (solute carrier family 25 member 11): pheochromocytoma/paraganglioma syndrome 6 (OMIM:618464)
- HACE1 (HECT domain and ankyrin repeat containing E3 ubiquitin protein ligase 1): Neuroblastoma (ORPHA:635, frequent)

Phenotype: Elevated circulating catecholamine level
An abnormal increase in catecholamine concentration in the blood.
Identifier: HP:0003334
Parent terms: is a Abnormal circulating catecholamine concentration
